Organism: Mus musculus
Source: MSigDB 2026.2.Mm, GO molecular function

Members (9):
- Bap1 (Brca1 associated protein 1)
- Usp22 (ubiquitin specific peptidase 22)
- Usp3 (ubiquitin specific peptidase 3)
- Usp16 (ubiquitin specific peptidase 16)
- Mysm1 (myb-like, SWIRM and MPN domains 1)
- Usp51 (ubiquitin specific protease 51)
- Usp36 (ubiquitin specific peptidase 36)
- Usp7 (ubiquitin specific peptidase 7)
- Usp49 (ubiquitin specific peptidase 49)

Gene set: GOMF_HISTONE_DEUBIQUITINASE_ACTIVITY
histone deubiquitinase activity
Exact source: GO:0140934
